Organism: Homo sapiens
Source: Harmonizome dataset COMPARTMENTS Curated Protein Localization Evidence Scores
Set type: cellular component
Association: protein-cellular component associations by integrating evidence from manual literature curation
Measurement: association by literature curation

Genes (2):
BSN, PCLO

Gene set: presynaptic cytoskeletal matrix assembled at active zones
The specialized cytoskeletal matrix assembled at the active zones of the presynaptic nerve terminal. The cytoskeletal matrix is a proteinaceous structure involved in organizing synaptic events such as immobilisation or translocation of synaptic vesicles, and assembling active zone components. The cytomatrix protein exclusively assembled at active zones, is thought to form a molecular scaffold that organizes neurotransmitter release sites. (Gene Ontology, GO_0048788)
